Organism: Homo sapiens
Source: miEAA, miRWalk Organs mature

microRNAs (2):
- hsa-miR-19a-3p
- hsa-miR-24-3p

microRNA set: Blastocyst
